# DMS273

Organism: Homo sapiens
Source: Harmonizome dataset CCLE Cell Line Gene CNV Profiles
Set type: cell line
Association: gene-cell line associations by copy number variation of gene across cell lines
Measurement: copy number variation by microarray

disease: carcinoma, small cell (Cell Line Ontology, CLO_0002797)

High copy number (148):
- SCMH1 (Scm polycomb group protein homolog 1)
- LINC01343 (long independently transcribed non-coding RNA 1343)
- LYSMD1 (LysM domain containing 1)
- POU3F1 (POU class 3 homeobox 1)
- ECM1 (extracellular matrix protein 1)
- UTP11 (UTP11 small subunit processome component)
- PRUNE1 (prune exopolyphosphatase 1)
- SETDB1 (SET domain bifurcated histone lysine methyltransferase 1)
- MIR3659 (microRNA 3659)
- ARNT (aryl hydrocarbon receptor nuclear translocator)
- TARS2 (threonyl-tRNA synthetase 2, mitochondrial)
- RFX5 (regulatory factor X5)
- GOLPH3L (golgi phosphoprotein 3 like)
- SLFNL1 (schlafen like 1)
- CERS2 (ceramide synthase 2)
- PSMD4 (proteasome 26S subunit ubiquitin receptor, non-ATPase 4)
- GABPB2 (GA binding protein transcription factor subunit beta 2)
- CDC42SE1 (CDC42 small effector 1)
- HORMAD1 (HORMA domain containing 1)
- SEMA6C (semaphorin 6C)
- TNFAIP8L2-SCNM1 (TNFAIP8L2-SCNM1 readthrough)
- ADAMTSL4 (ADAMTS like 4)
- MROH1 (maestro heat like repeat family member 1)
- ENSA (endosulfine alpha)
- BNIPL (BCL2 interacting protein like)
- C1orf56 (chromosome 1 open reading frame 56)
- CTPS1 (CTP synthase 1)
- MLLT11 (MLLT11 transcription factor 7 cofactor)
- FALEC (focally amplified lncRNA regulator of ECM1)
- SLFNL1-AS1 (SLFNL1 antisense RNA 1)
- RPRD2 (regulation of nuclear pre-mRNA domain containing 2)
- SCNM1 (sodium channel modifier 1)
- ANXA9 (annexin A9)
- VPS72 (vacuolar protein sorting 72 homolog)
- MINDY1 (MINDY lysine 48 deubiquitinase 1)
- FHL3 (four and a half LIM domains 3)
- TIPE2 (TNF alpha induced protein 8 like 2)
- PIP5K1A (phosphatidylinositol-4-phosphate 5-kinase type 1 alpha)
- SELENBP1 (selenium binding protein 1)
- PI4KB (phosphatidylinositol 4-kinase beta)
- CTSS (cathepsin S)
- ZFPM2 (zinc finger protein, FOG family member 2)
- TMOD4 (tropomodulin 4)
- MIR4257 (microRNA 4257)
- POGZ (pogo transposable element derived with ZNF domain)
- ZNF687 (zinc finger protein 687)
- PSMB4 (proteasome 20S subunit beta 4)
- HGH1 (HGH1 cochaperone)
- MCL1 (MCL1 apoptosis regulator, BCL2 family member)
- CTSK (cathepsin K)
- ZNF282 (zinc finger protein 282)
- ZNF212 (zinc finger protein 212)
- ZNF783 (zinc finger protein 783)
- LOC155060 (AI894139 pseudogene)
- LOC100288637 (OTU deubiquitinase 7A pseudogene)
- INMT (indolethylamine N-methyltransferase)
- CRHR2 (corticotropin releasing hormone receptor 2)
- MINDY4 (MINDY lysine 48 deubiquitinase 4)
- INMT-MINDY4 (INMT-MINDY4 readthrough (NMD candidate))
- KCNQ4 (potassium voltage-gated channel subfamily Q member 4)
- CITED4 (Cbp/p300 interacting transactivator with ED-rich tail 4)
- MIR30C1 (microRNA 30c-1)
- MIR30E (microRNA 30e)
- AKIRIN1 (akirin 1)
- RHBDL2 (rhomboid like 2)
- GJA9 (gap junction protein alpha 9)
- GJA9-MYCBP (GJA9-MYCBP readthrough)
- NDUFS5 (NADH:ubiquinone oxidoreductase subunit S5)
- MYCBP (MYC binding protein)
- RRAGC (Ras related GTP binding C)
- MACF1 (microtubule actin crosslinking factor 1)
- SNORA55 (small nucleolar RNA, H/ACA box 55)
- PPIEL (peptidylprolyl isomerase E like (pseudogene))
- PABPC4 (poly(A) binding protein cytoplasmic 4)
- C7orf33 (chromosome 7 open reading frame 33)
- ZFP69 (ZFP69 zinc finger protein)
- NFYC (nuclear transcription factor Y subunit gamma)
- SMAP2 (small ArfGAP2)
- EXO5 (exonuclease 5)
- RIMS3 (regulating synaptic membrane exocytosis 3)
- ZNF684 (zinc finger protein 684)
- ZFP69B (ZFP69 zinc finger protein B)
- NFYC-AS1 (NFYC antisense RNA 1)
- BMP8A (bone morphogenetic protein 8a)
- PPT1 (palmitoyl-protein thioesterase 1)
- HEYL (hes related family bHLH transcription factor with YRPW motif like)
- NT5C1A (5'-nucleotidase, cytosolic IA)
- HPCAL4 (hippocalcin like 4)
- ACTR3C (actin related protein 3C)
- BMP8B (bone morphogenetic protein 8b)
- OXCT2 (3-oxoacid CoA-transferase 2)
- ESYT2 (extended synaptotagmin 2)
- MIR5707 (microRNA 5707)
- NCAPG2 (non-SMC condensin II complex subunit G2)
- CAP1 (cyclase associated actin cytoskeleton regulatory protein 1)
- ZNF777 (zinc finger protein 777)
- ZNF746 (zinc finger protein 746)
- ZNF767P (zinc finger family member 767, pseudogene)
- COL9A2 (collagen type IX alpha 2 chain)
- ZMPSTE24 (zinc metallopeptidase STE24)
- TMCO2 (transmembrane and coiled-coil domains 2)
- PPIE (peptidylprolyl isomerase E)
- MYC (MYC proto-oncogene, bHLH transcription factor)
- LINC00689 (long independently transcribed non-coding RNA 689)
- MFSD2A (MFSD2 lysolipid transporter A, lysophospholipid)
- LOC401320
- GARS1 (glycyl-tRNA synthetase 1)
- GGCT (gamma-glutamylcyclotransferase)
- NOD1 (nucleotide binding oligomerization domain containing 1)
- DKFZP586I1420 (uncharacterized protein DKFZp586I1420)
- VIPR2 (vasoactive intestinal peptide receptor 2)
- MIR550A1 (microRNA 550a-1)
- MIR550B1 (microRNA 550b-1)
- FKBP14 (FKBP prolyl isomerase 14)
- MTURN (maturin, neural progenitor differentiation regulator homolog)
- PLEKHA8 (pleckstrin homology domain containing A8)
- ZNRF2 (zinc and ring finger 2)
- PRR15 (proline rich 15)
- SCRN1 (secernin 1)
- TRIL (TLR4 interactor with leucine rich repeats)
- LOC100506497
- CPVL (carboxypeptidase vitellogenic like)
- TRIT1 (tRNA isopentenyltransferase 1)
- WIPF3 (WAS/WASL interacting protein family member 3)
- SNRK-AS1 (SNRK antisense RNA 1)
- ANO10 (anoctamin 10)
- MECOM (MDS1 and EVI1 complex locus)
- MYCL (MYCL proto-oncogene, bHLH transcription factor)
- CREB5 (cAMP responsive element binding protein 5)
- CHN2 (chimerin 2)
- RLF (RLF zinc finger)
- PRKX (protein kinase cAMP-dependent X-linked catalytic subunit)
- PDIA4 (protein disulfide isomerase family A member 4)
- DYNC2I1 (dynein 2 intermediate chain 1)
- MIR550A3 (microRNA 550a-3)
- DPY19L2P3 (DPY19L2 pseudogene 3)
- ZNRF2P2 (zinc and ring finger 2 pseudogene 2)
- ZNF786 (zinc finger protein 786)
- ZNF425 (zinc finger protein 425)
- ZNF398 (zinc finger protein 398)
- LOC646762
- CNTNAP2 (contactin associated protein 2)
- SPNS3 (SPNS lysolipid transporter 3, sphingosine-1-phosphate (putative))
- SPNS2 (SPNS lysolipid transporter 2, sphingosine-1-phosphate)
- SHH (sonic hedgehog signaling molecule)
- ZBTB20 (zinc finger and BTB domain containing 20)
- ATOSA (atos homolog A)
- TUSC7 (tumor suppressor candidate 7)

Low copy number (37):
WDFY4, KCNK18, NDST4, RPL23AP7, UNC80, LOXL4, LOC642846, OR5E1P, LOC283299, FGF7P6, GOLGA8T, LINC00333, RPTOR, LINC02249, WHAMMP1, SNX10, ZNF438, GSTT4, CHRFAM7A, AKNAD1, PTPN14, STARD13, CACNA1C, MRGPRX1, ARHGAP31,
PPP4R3C, DCAF8L1, MAGEB10, CBR3-AS1, LINC01060, GALNT15, DCAF8L2, ODF4, PLCB1, LOC100631378, CHRNA7, EYA4
